Metoprolol
Homo sapiens, Harmonizome dataset CTD Gene-Chemical Interactions

A propanolamine that is 1-(propan-2-ylamino)propan-2-ol substituted by a 4-(2-methoxyethyl)phenoxy group at position 1. (Chemical Entities of Biological Interest Ontology, CHEBI_6904)

Link: http://ctdbase.org/detail.go?type=chem&acc=D008790
Set type: chemical
Association: gene-chemical associations by manual literature curation
Measurement: association by literature curation

Genes (47):
- MMP2 (matrix metallopeptidase 2)
- RYR2 (ryanodine receptor 2)
- VEGFA (vascular endothelial growth factor A)
- ADRB1 (adrenoceptor beta 1)
- FKBP1B (FKBP prolyl isomerase 1B)
- NOS2 (nitric oxide synthase 2)
- PPARGC1A (PPARG coactivator 1 alpha)
- FOS (Fos proto-oncogene, AP-1 transcription factor subunit)
- SPN (sialophorin)
- CASP3 (caspase 3)
- ADRB3 (adrenoceptor beta 3)
- MYC (MYC proto-oncogene, bHLH transcription factor)
- SLC22A1 (solute carrier family 22 member 1)
- PTGS2 (prostaglandin-endoperoxide synthase 2)
- ADRA2C (adrenoceptor alpha 2C)
- CYP2D6 (cytochrome P450 family 2 subfamily D member 6 (gene/pseudogene))
- AKT1 (AKT serine/threonine kinase 1)
- JUND (JunD proto-oncogene, AP-1 transcription factor subunit)
- MMP9 (matrix metallopeptidase 9)
- ADRB2 (adrenoceptor beta 2)
- NOS1 (nitric oxide synthase 1)
- G6PD (glucose-6-phosphate dehydrogenase)
- NPPB (natriuretic peptide B)
- ARRB2 (arrestin beta 2)
- JPH2 (junctophilin 2)
- NOS3 (nitric oxide synthase 3)
- HMOX1 (heme oxygenase 1)
- ODC1 (ornithine decarboxylase 1)
- CPT1B (carnitine palmitoyltransferase 1B)
- GRK4 (G protein-coupled receptor kinase 4)
- BCL2L1 (BCL2 like 1)
- GJA1 (gap junction protein alpha 1)
- TNF (tumor necrosis factor)
- REN (renin)
- FOXO3 (forkhead box O3)
- CASP9 (caspase 9)
- IL1A (interleukin 1 alpha)
- USF2 (upstream transcription factor 2, c-fos interacting)
- JUN (Jun proto-oncogene, AP-1 transcription factor subunit)
- GRK5 (G protein-coupled receptor kinase 5)
- KCNH2 (potassium voltage-gated channel subfamily H member 2)
- ACE (angiotensin I converting enzyme)
- NFATC4 (nuclear factor of activated T cells 4)
- SLC22A2 (solute carrier family 22 member 2)
- MEF2A (myocyte enhancer factor 2A)
- CPT1A (carnitine palmitoyltransferase 1A)
- GATA4 (GATA binding protein 4)
